# Sox3 (SRY (sex determining region Y)-box 3)

Organism: Mus musculus
Source: ChIP-Atlas target genes
Method: ChIP-seq peaks within 1 kb of the transcription start site, averaged over public experiments; at most 1,000 genes are listed

Genes ranked by mean peak score (766):
Asmt, Oasl1, Fam181a, Prr5l, Nrarp, Ddr1, Vmn2r4, Mobp, Sspn, Mtf2, Spag9, Myh14, Dynlt1b, Gadd45g, Bmpr1b, Rdm1, Vit, Tagln3, Prdm13, Ankrd6, Eapp, Lysmd3, Mob3b, Arvcf, Kif21a,
Srrm4, Myo10, Ptprz1, Ednrb, Ptma, Zbtb45, Dipk1c, Rif1, Tex14, Laptm4a, Rps29, Insm1, Mlc1, Cnpy1, Shroom3, Lpar6, Sox1, Wipi2, Rfx4, Erdr1x, Itgb8, Dynlt1f, Dynlt1c, Crip2, Zscan10,
Hes3, Hmgb1, Dhx32, Tektip1, Gtf3c6, Celf3, Zic1, Pipox, Ilf2, Srsf7, Armcx1, Stra6, Msi1, Slc9a9, Llgl1, Fkbp7, Tecrl, Tjp2, Sox14, Arih1, Sdccag8, Cep170, 1700025G04Rik, Slc39a10, Slco5a1,
Etv6, Pax3, Khdrbs1, Rab34, Ppp1r18, Emsy, Dars2, Plch1, Ccar1, Ring1, Sox2, Lrrn4, Fgd4, Gpr137, Bad, Alyref2, Wasf3, Frzb, Magi1, Hmg20b, 1700008O03Rik, Lemd2, Scoc, Prkcsh, Odad3,
Sash1, Klf7, Map2k6, Tubb2b, Bfsp1, Pik3r3, Abcg2, Rtkn, Rufy3, Prdm12, Lrrtm3, Ints9, Hmbox1, Usp31, Macroh2a2, Pelp1, Gcnt2, Caprin1, Slc45a3, Prtg, Mtus1, Fundc1, Top3a, Smcr8, Xrcc5,
Aif1, Clcn4, Smarca2, Cryzl2, Prmt8, Baz1b, Mbd3, Trim28, Insyn2b, Pou5f1, Eif4h, Ap2m1, Per2, Minar2, Dusp18, 4921536K21Rik, Hoxb1, Ccdc184, Armc3, Tmem132a, Slc27a2, Shroom2, Stmn1, Frmd4a, Ferd3l,
Rbbp6, Fyco1, Zcchc8, Klhl5, Adgra2, Rhpn1, Ip6k2, Smarcal1, Ube2n, Rcan2, Hoxa2, Lzts2, Gstm7, Actl6b, Spred1, Dpp3, T2, Itgb1, Mme, Tcf20, Zfp810, Csrnp1, Poldip3, Crebzf, Lama1,
Ptk7, Lhfpl4, Tceal3, Spp1, Evl, Cdk5rap2, Zfp9, Hes5, Zfp869, Fdft1, Zfhx2, Bhlhe22, Thsd7a, Otud1, Crb1, Fzd2, Edn1, Fubp1, Dnajb4, Vxn, Ifitm7, Cp, Bmerb1, 9430015G10Rik, Foxb1,
Sema4c, Lpar1, Tex26, 1700113H08Rik, Mapre3, Stra6l, Sinhcaf, Rbm25, Mrpl30, Mitd1, Golm2, Acot1, Wdr6, Nf2, Adrm1, Cox20, Dffb, Cep104, Emid1, Crppa, Txndc15, Rusf1, Arhgap42, H4c8, Ttc9,
Frat1, Zfpl1, Hdac9, Cdca5, Tas2r134, Fabp7, Nedd9, Elmo2, Sc5d, Mboat2, Vgf, Fam13c, Nr2f2, Itga9, Fam110d, Tulp4, Gm973, Gipc1, Sox3, Wfikkn1, Gmcl1, Fzd1, Banp, Sfi1, Pou2f1,
Grcc10, Klhl34, Dagla, Hdac11, Ppp1r7, Phc1, Pask, Ca14, Mapk6, H4c11, Edrf1, Fanci, Pde12, Cep112, Ilf3, Chn1, Tmc6, Pcx, Ireb2, Zfp428, Tpgs1, Rrm1, Lin28a, Ap1s1, Zfp553,
Senp7, Zfp668, Gldc, Napepld, Foxo6, Hectd4, Brinp2, Dock9, Smim43, Tfdp2, Stap2, Spink1, Mpnd, Epc1, Cd38, Zfp663, Tbc1d31, Gpr88, Zfp292, Rpf2, Celf2, Zscan2, Zfp184, Sox6, Hnrnpa2b1,
Cbx3, Akap19, Rfx5, Ing1, Fam169a, Lipc, Chn2, Kmt5c, Rnf44, Acp6, Sulf1, Slc16a13, Serpinh1, Disp1, Cxxc5, Cttnbp2nl, Abcg1, 3110082J24Rik, Pdia4, Zfp775, Smarca5, Hpgds, Rbm4b, N4bp2l2, Kdm3a,
Dlg2, Mrpl37, Cyb5rl, Slc22a6, Fxr2, Zcwpw1, Mepce, Smarcb1, Usp9x, Cdh10, Vcpip1, Fez1, Hes6, Rtn4, Hspa9, Uqcc6, Rbpj, Snn, Selenop, Slc39a14, Myt1, Elof1, Ywhaq, Zdhhc5, Trdmt1,
Morf4l1, Hpse, Calcoco1, Trim16, Ephb3, Ccdc60, Ano3, Tm4sf1, Kctd14, Kansl3, Scyl1, Kcnn2, G3bp2, Ino80d, Cpsf4l, Trmt13, Fhl2, Plekha4, Ccnt2, Wnt4, Lsamp, Cpa5, Ccn2, Agfg2, Rraga,
Hax1, C1qtnf3, Sox5, Rsbn1, Polb, Pigz, Hnrnpab, Nudt12, Lrp8, Fabp3, Spata24, Psmd5, Kif1b, Ddc, Sh3d19, Arid2, Tia1, Asph, H2bc4, H2ac6, Ccdc194, Mcts1, H2bc13, H2ac13, Ubl5,
Tubb5, Fbxl12, Ctnna3, Clcn3, Prr7, Dbx2, Ankfn1, Trappc6a, Tmed4, Pax6, Oaz2, Ist1, Bloc1s3, Cpsf1, Cpne2, Ttk, Ston1, Selenok, Ptprg, Clip4, Syt7, Abcc10, Oacyl, Atp5mc3, Zfp146,
Inmt, Btbd17, Ndufv1, Klhl24, Grifin, Trpm4, Ccdc177, Sp5, Rpl3, Glipr1l3, Actn4, Limch1, Cpap, Slc6a9, Matn4, Cabyr, Akap14, Kif20a, Creb3l4, Brd8, Ap1g1, Eif3b, Tpt1, Rnase1, Zfp811,
Nsg2, H2bc15, H2ac15, Atg10, Tnrc18, Matcap1, Exoc5, Ap5m1, Sh2d1a, Schip1, Mageh1, Gas1, H2bc6, Ccdc171, Psmd8, Large2, Tomm7, Septin9, Sema4b, Gm3173, G2e3, Phox2b, Mapk10, Dnajb5, Atp1b1,
Ubqln2, Ppp1r16b, Esyt2, Arpin, Zfp14, Plat, Notch3, Hsph1, Hnrnpl, Psmb5, Gdpd2, Hspbp1, Fam53b, Dhx35, Akt2, Patj, Zfp24, Tbc1d16, Stt3b, Rab3gap2, Pld1, Ccdc40, Tsr1, Tle4, Sgsm2,
Nipa1, Cdsn, Rarb, Saxo6, Hmgb3, Fasn, Fam227a, Cby1, Tnfrsf21, Tjp3, Fbxl19, H2bc12, H2ac12, Fah, Dip2b, Map7, Gadd45b, Upf1, Man1b1, Ca11, Tmem147, Nop58, Dpf2, Cenpu, Ca3,
Btrc, Trim66, Rcn2, H2bc24, H2bc23, H2ac24, H2ac23, Epha2, Cacybp, Plxnb2, Marcksl1, H2bc8, H2ac8, Dpysl5, Brms1, Spast, Ppdpf, Gpm6b, Gtpbp10, Gatb, Actb, Zscan18, Zfp142, Vwde, Rrbp1,
Bcs1l, Reep4, Rbm6, Plcxd1, Egr3, Bfar, Ywhag, Prss29, Kcnt2, Cnpy2, Scd2, Plxna1, Ddx5, Cckar, Wbp1, Syt11, Rpusd2, Irag2, Notch1, Gli3, Bsdc1, Gpr180, Gm13290, Gm13289, Gm13288,
Gm13285, Ccng1, Zfp710, Sfrp2, Ptch1, Ccdc116, H2bc22, H2ac22, Ddx49, Cope, Tubd1, Slc15a3, Rps6kb1, Rab3il1, Rab15, Mat2a, Espl1, Zfand3, Trmt2a, Tmem218, Smad4, Slc2a3, Ranbp1, Neurog1, Klf6,
Ints13, Gxylt1, Fgfr1op2, Fbxo11, E4f1, Afap1, Tmeff1, Stoml2, Rfc3, Lix1, Gtpbp6, Dusp6, Cbx1, Spop, Hmgn1, Cryge, Cep120, Stat4, Slc1a5, H4f16, Clip1, Arhgap39, Syt3, Smarcad1, Ppfibp2,
Dusp5, Ppme1, Exosc2, Eloc, C2cd3, Actr1a, Ska2, Septin3, Prr11, Impact, Cdkn2aip, Zfp90, Zbtb8b, Speer4f1, Etv4, Ccnd3, Pierce1, Zbtb8os, Wnk1, Tra2a, Tmem44, Sparc, Rnf24, Rbbp4, Mrpl44,
H3c15, H3c14, Gpbp1l1, Dynlt2a2, Dynlt2a3, Flad1, Ebi3, Dmrta2, Ccng2, Ankrd11, Ermardl2, Tial1, Zbtb11, Polg, Kansl1l, Ifnz, Grhl2, Zfat, Trp53inp2, Slc38a1, Slc29a2, Prcc, Pin4, Cluh, Spata31e2,
Set, Sdcbp, Rps23rg1, Il17rd, H2az2, Bach1, Slc39a8, Podxl, Isl2, Hnrnpc, H1f2, St7, Jag1, Zfp873, Xrn2, Slco4a1, Rnf220, Nup50, Ncoa5, Mis12, Dgcr6, Derl2, Cxadr, Ankrd9, Zc3h6,
Zfp277, Tmprss5, H2ac19, H2ac18, Dock4, Amotl2, Crtc1, Coq8b, Tcf12, Lig4, Ifi203, Edem1, Dedd2, Rcor1, Nono, Ldlrad3, Dhx16, Timm13, Gm9758, Gatad2a, Zfp62, Zfp597, Zfp28, Tead2, Smim11,
Rab30, Qrich1, Plppr2, P2ry12, Mrps18c, Kyat1, Helq, H4c3, Ddx17, Arhgap28, Katnal1, Fn1, Ddx39b, Cfap20, Mex3a, Tmem40, Ubr4, Txnl4b, Sod2, Serinc5, Ppp6r1, Hexim2, Gm13287, Gm13275, Dhx38,
Tma16, Eda2r, St3gal2, Fgf15, H4c12, Ankfy1, Zfp637, Tsnaxip1, Ranbp10, Dnajb9, H2bc14, Cfl1, Pcbp4, Dynll1, Snai1, Neurog3
